Organism: Caenorhabditis elegans
Source: WormEnrichr library GO Cellular Component AutoRIF
Set type: genes linked to the term through PubMed papers that mention both

Genes (18):
- air-2 (Aurora/IPL1-related protein kinase 2)
- ajm-1 (Apical junction molecule;Apical junction molecule ajm-1)
- ani-1 (Anillin-like protein 1)
- bir-1 (Chromosomal passenger complex protein bir-1)
- bmk-1 (Kinesin-like protein)
- dyn-1 (Dynamin)
- F46C5.9 (WD_REPEATS_REGION domain-containing protein)
- goa-1 (Guanine nucleotide-binding protein G(o) subunit alpha)
- gpa-16 (Guanine nucleotide-binding protein alpha-16 subunit)
- gpr-1 (G-protein regulator 1)
- hcp-1 (HoloCentric chromosome binding Protein)
- hcp-3 (Histone H3-like centromeric protein hcp-3)
- let-99 (Protein let-99)
- pkc-3 (Protein kinase C-like 3)
- spd-1 (Protein regulator of cytokinesis 1)
- top-2 (DNA topoisomerase 2 top-2)
- tpxl-1 (TPX2 domain-containing protein)
- zen-4 (Kinesin-like protein)

Set: mitotic spindle midzone (GO:1990023)
